Organism: Mus musculus
Source: miEAA, GO Annotations indirect mature

microRNAs (13):
- mmu-miR-466m-5p
- mmu-miR-141-3p
- mmu-miR-466d-5p
- mmu-miR-466i-5p
- mmu-miR-466h-5p
- mmu-miR-466k
- mmu-miR-669m-5p
- mmu-miR-200a-3p
- mmu-miR-466n-5p
- mmu-miR-466j
- mmu-miR-466f
- mmu-miR-466q
- mmu-miR-466f-5p

microRNA set: disruption by host of symbiont membrane (GO:0052337)
